Gene list: establishment of protein localization to plasma membrane
Species: Homo sapiens
Database: Harmonizome dataset GO Biological Process Annotations
Description: The directed movement of a protein to a specific location in the plasma membrane. (Gene Ontology, GO_0090002)
Link: http://amigo.geneontology.org/amigo/term/GO:0090002
Set type: biological process
Association: gene-biological process associations from curated gene annotations
Measurement: association by literature curation

Genes (67):
ATP1B1, ARFRP1, ANXA2, NSF, BLZF1, JUP, SPTBN4, INPP5K, MYL12A, TESC, FLOT1, PKP2, PALM, FLOT2, PIP5K1A, VAMP4, PALS1, PACS2, GOLPH3, TSPAN14, TSC2, RAB10, TSPAN15, BSG, ANK1,
VAMP5, BBS1, RAB26, TMED2, PKP3, KRT18, VAMP3, VAMP2, BBS2, WNT4, TSPAN5, GCC2, CDH1, ANK2, RAB31, PACSIN1, LAMA5, RAB13, PDZK1, CLIP1, MACF1, PACS1, F11R, ANK3, CAV3,
EHD3, S100A10, GAS6, VAMP7, MYADM, NKD2, AMN, GOLGA4, OPTN, PTCH1, GOLGA7, SPTBN1, PRKG2, TSPAN33, RAB34, SYS1, KIF13A
